Transcription factor: MAFK (MAF bZIP transcription factor K)
Species: Homo sapiens
Database: ChEA3 tissue library, urinary
Content: genes co-expressed with the factor in samples of this tissue

Co-expressed genes (300):
NPEPL1, EML3, TMEM259, TAF1C, RABEP2, MIGA2, SPPL2B, LRCH4, ARRDC1, PPP1R12C, RAB40C, GET4, METRNL, TSNARE1, HDAC10, KIFC2, PIP5K1C, OGFR, SLC25A25, GAK, SLC38A10, USP20, LTBP3, EXD3, CEP170B,
TSC22D4, PIGQ, MAP3K11, PLA2G6, EPOR, GSDMD, MIDN, ZDHHC8, TMEM175, TLE5, ABHD17A, IDUA, NOXA1, SPSB3, CLCN7, ABCD1, PLXNB2, CASKIN2, HIP1R, CUEDC1, RGL3, NR4A1, UCKL1, GLI4, STXBP2,
NR1H2, PPP6R2, SELENOO, HDAC7, PITPNM2, RASSF7, ULK1, ABTB1, GNA11, ATG2A, PARP10, CRIP2, SBNO2, HOOK2, MAMDC4, TLE2, TYK2, D2HGDH, ELL, REXO1, INF2, SLC39A13, ZMIZ2, AP5Z1, ELMO3,
PNPLA2, SHB, MED15, IRF3, ACADVL, RAB11B, TRAPPC14, CAPN10, CAMSAP3, LMF1, BCAR1, GPR137, MAPK8IP3, PITPNM1, SHARPIN, ZFPM1, TBC1D17, PIM3, LMF2, LRP5, RP11-958N24.1, ANKRD9, BAIAP3, ARHGEF16, EPS8L2,
ZNF513, SH3GLB2, YJU2B, PHF1, VPS37C, ZBTB7A, LLGL2, ARHGEF18, ARHGEF1, DGAT1, GAS2L1, DPP7, ATG4B, ZNF316, MOB2, LRP10, PPP1R16A, SIN3B, MYO15B, FZR1, PNPLA7, SLC25A29, PRKAR1B, NAPA, TAF6L,
RNH1, RGL2, PNPLA6, UBXN6, SPATA2L, SH2B1, NCOR2, SGSM3, SDF4, CRTC1, LEMD2, PER1, EPS8L1, CC2D1A, ERF, HEXD, TNRC18, ZFTRAF1, FCSK, OSBPL5, CPTP, RHOT2, NAXD, SLC75A1, CYP2D6,
FBXW4, ABCA2, C8orf82, INPPL1, GAA, ANAPC2, VWA1, RNF31, FAM234A, ZFYVE27, CDK9, CHKB, DVL3, INAFM1, RNPEPL1, TINAGL1, ZNF672, TPRN, TMEM129, TNK2, TEPSIN, SEMA3B, SPATC1, PHRF1, BTBD2,
PFKL, CTBP1, CORO1B, INTS15, ALG12, ZSWIM4, ZER1, RUSF1, KIF12, TESK1, GRB7, FBXW5, PRKD2, STK11, SYVN1, ABHD16B, CEBPD, MED25, RING1, INTS1, PACS2, FKBP8, LMNTD2, DGKQ, PGAP6,
ARSA, ZNF865, IL17RC, MAN2C1, ABCA7, DAB2IP, XAB2, KIFC3, RFNG, EVI5L, ANKRD24, MXD4, YIPF2, ZNF837, TOM1L2, ARAP1, ARHGEF17, SUN2, PNKP, CCDC61, PALM3, OBSL1, SCRIB, TRAF4, SLC49A3,
GTPBP6, DNAJB2, AC234582.1, ARHGAP39, RARA, PKD1, LCN12, SERTAD3, ADCK5, RECQL5, CRACR2B, LENG8, BCL3, ARHGAP4, TOM1, STK11IP, FIZ1, ATG4D, TRIM26, FHIP2B, STARD3, AKAP17A, DGCR2, PGAP3, PEX6,
URGCP, SNRNP70, PBXIP1, DUSP8, PILRB, MEX3D, RILP, SLC2A4RG, BAIAP2, ESRRA, AGPAT2, HSF1, GCGR, MOSPD3, TAMALIN, PCSK4, USF2, CDIPT, GORASP1, ENKD1, CIC, PXDC1, NAPRT, ADAP1, ROGDI,
PCNX3, TCEA2, ALDH16A1, NCKAP5L, FURIN, QTRT1, BRAT1, MAEA, FAAP100, ATP13A1, RXRB, ZBTB22, WWP2, NR2F6, ASPSCR1, HACL2, FBRSL1, RTEL1-TNFRSF6B, IER2, CRB3, ACAP3, DMPK, LRRC24, ZNF784, DENND6B
